Organism: Mus musculus
Source: Alliance of Genome Resources curated wild-type expression
Aspect: anatomical structure

Genes expressed here (9):
- Ascl4 (achaete-scute family bHLH transcription factor 4): (TS20, RNA in situ) PMID:38770834
- Dkk4 (dickkopf WNT signaling pathway inhibitor 4): (TS20, RNA in situ) PMID:37435631
- Fgf13 (fibroblast growth factor 13): (TS22, RNA in situ) PMID:23603273
- Foxi3 (forkhead box I3): (TS21, RNA in situ) PMID:18787161
- Hoxd1 (homeobox D1): (TS20, RNA in situ) PMID:35770682
- Hoxd3 (homeobox D3): (TS20, RNA in situ) PMID:35770682
- Hoxd4 (homeobox D4): (TS20, RNA in situ) PMID:35770682
- Hoxd8 (homeobox D8): (TS20, RNA in situ) PMID:35770682
- Shh (sonic hedgehog signaling molecule): (TS20, RNA in situ) PMID:35770682; (TS22, RNA in situ) PMID:8579575

Structure: vibrissa placode
Identifier: EMAPA:36763
Parent terms: is a integumental system placode
